Organism: Homo sapiens
Source: Enrichr library Rare Diseases AutoRIF ARCHS4 Predictions
Set type: genes associated with a disease
Resource: https://amp.pharm.mssm.edu/geneshot/

Genes (200):
ABCC1, ABCD1, ACP2, ACTN4, AGPAT3, AKT1, AKT1S1, ANAPC2, ANKRD52, ANXA11, AP1B1, APH1A, APLP2, ARHGAP31, ARHGEF10L, ARHGEF11, ARHGEF2, ATRN, ATXN2L, ATXN7L3, B4GALT5, BAG6, BCL3, BLTP2, C1QC,
CALR, CAPNS1, CAPZB, CARM1, CD81, CDC42BPB, CEBPB, CENPB, CERS2, CHMP4B, CHPF2, CLCN7, CLPTM1, CLUH, CMTR1, CREG1, CTSA, CTSB, CTSD, CTSZ, CYFIP1, DNM2, DOT1L, EHD1, EIF4G1,
ELF4, ENG, ERF, FAM120A, FAM20C, FBRS, FCGRT, FLII, FOSL2, FURIN, GAA, GAK, GANAB, GLUD1, GNAI2, GNB2, GNS, GRAMD1A, GRINA, GRN, HDLBP, HEXB, HTT, ICAM1, IER3,
IGF2R, IL13RA1, INF2, INPPL1, INTS1, ISY1-RAB43, KDM5C, KHNYN, KIAA2013, KLF16, LAMP1, LASP1, LRP1, LRP10, MAFG, MAN2B1, MAPKAPK2, METRNL, MGAT1, MGAT4B, MINK1, MMP14, MOGS, MVP, MYH9,
MYO9B, NACC1, NAGLU, NCOR2, NDST1, NECTIN2, NEK6, NFE2L1, NFKB2, NIBAN2, NINJ1, NOMO1, NOP9, NUCB1, OGFR, P4HB, PACSIN2, PFKFB3, PHRF1, PI4K2A, PIM3, PLAUR, PLCB3, PLEKHM2, PLEKHO2,
PLXNB2, PLXND1, PNPLA6, PPARD, PPIF, PPP1R9B, PPP6R1, PRKCSH, PRRC2A, PSAP, PXDC1, RAB35, RAB5C, RAPGEF1, RELB, REXO1, RNF19B, RRBP1, RUSF1, SBF1, SBNO2, SCAF1, SDF4, SEC61A1, SELENOP,
SEPTIN9, SIRPA, SLC15A3, SLC16A3, SLC38A10, SLC39A7, SLC4A2, SMG5, SNX9, SPHK1, SPSB1, SQOR, SQSTM1, SRC, SUPT6H, SURF4, SZRD1, TAOK2, TBC1D2B, TBC1D9B, TFE3, TGOLN2, TICAM1, TJP2, TLN1,
TMBIM1, TMEM127, TMEM259, TMEM63B, TNIP1, TNS3, TOM1, TPCN1, TPP1, TRIM25, TRIP10, TSPAN4, TTYH3, U2AF2, UBE2Z, UNC93B1, UPF1, USF2, VAC14, WDR1, WDR81, XAB2, ZC3H12A, ZC3H7B, ZDHHC5

Set: Focal or multifocal malformations in neuronal migration
